GOMF_ENZYME_ACTIVATOR_ACTIVITY
Mus musculus, MSigDB 2026.2.Mm, GO molecular function

enzyme activator activity

Exact source: GO:0008047

Members (625):
Gnaq, Ccnyl1, Tgm2, Tbc1d5, Guca2a, Dnmt3l, Rgs9, Nrg1, Smap1, Srgap2, Pdgfra, Alkal1, Apoe, Ercc6, Ccl12, Naa16, Rabep1, Rgs14, Irgm2, 1700006A11Rik, Cdc42ep2, Ncf2, Cyb5b, Wdr20rt, Grm5,
Cab39l, Garnl3, Gdf2, Plaa, Tcl1, Mob1a, Krtcap2, Ctsa, Nppc, Irgm1, Pim1, Ccdc88a, Angpt4, Arhgap28, Cdk5r2, Ring1, Ctsc, Tcl1b4, P2rx7, Rasal2, Gprc5b, Acap2, Mlh1, Rab29, Adap2,
Epo, Nanos2, Elmo1, Iqgap3, Thy1, Tbc1d10c, Tcl1b1, Serinc5, Pik3ca, Fabp4, Fnta, Clpx, Pdgfrb, Arhgap22, Casp3, Tbcd, Dock4, Mapk8ip2, Daxx, Dazap2, Map3k13, Tbc1d13, Ocrl, Arl1, Rangap1,
Rasgrp3, Dpm3, Flcn, Arhgap30, Sav1, Dock7, Mlst8, Tbc1d22a, Tgfb1, Rgs13, Tgfbr2, Acrbp, Pik3r1, Svbp, Btrc, Acvr2b, Tbc1d21, Lrrk2, Psme3, Nupr1, Syde2, Rap1gap2, Rhebl1, Apoa4, Atp6v1a,
Rgs19, Dele1, Idh3g, Rad51ap1, Cdkn1b, Arap2, Tbc1d17, Ccnt1, Tbc1d2, Ramac, Gpr158, Cd33, Arhgap36, Agrn, Arhgap31, Ccl3, Naa15, Rgs4, Prkag2, Gprc5d, Gnas, Als2, Gprc5a, Psme2, Cbx8,
Psmd14, Prex1, Fn1, Sgsm1, Gipc1, Gprc5c, Ppp2r5e, Apoc2, Gm2a, Arhgap26, Por, Ghrl, Grtp1, Park7, Guca1b, Tbck, Rasa3, Dab2ip, Tbc1d8, Gpihbp1, Slx4, Azin2, Bmi1, Evi5l, Rasa4,
Lamtor3, Pcolce2, Sipa1l1, Rgs21, Dcp1a, Parp6, Mob3b, Pdpk1, Fgf13, Syde1, Ccl11, Lars1, Map3k20, Mmp25, Ccnt2, Arhgap9, Nrp1, Eed, Ramacl, Rgs17, Nbn, Wdr20, Nppa, Abl2, Smcr8,
Igf1, Vrk3, Noxo1, Arhgef12, Pcna, Plaur, Ppp4r3a, Arhgap12, Odc1, Ppard, Ngf, Btc, Axin1, Abl1, Sipa1, Arrb1, Arhgap20, Guca1a, Tbc1d16, Arf1, Abr, Apoh, Tbc1d10a, Rack1, Ophn1,
Lck, Rgs2, Tsc2, Tab1, Tbc1d30, Tom1l1, Iqgap1, Calm1, Ube2l3, Tcl1b5, Nanos3, Rgs18, Stap1, Nckap1l, Atp2a3, Asap1, Arhgap27, Atp6v0d1, Fam47e, Adrm1, Cab39, Ppp2r5d, Dad1, Ppp4r3c2, Ssbp1,
Acbd6, Mdm4, Itga1, Nlrp1a, Topbp1, Ccnd3, Sfrp2, Gm1527, Prkce, Mob3c, Pex12, Wnk1, Stard13, Pde8a, Psme1, Ncstn, Pin1rt1, Parp16, Pdcd5, Nlrp3, Bmp2, Efnb2, Tnfrsf10b, Mob3a, Casp8ap2,
Sh3pxd2a, Pdgfb, Wfdc21, Rab3gap1, Coq8a, Evi5, Rgs6, Phactr4, C9orf72, Tbc1d4, Arfgap1, Sgsm2, Vegfa, Adipoq, Mob1b, Bmp7, Abhd5, Arhgap5, Rgs8, Apoa5, Adap1, Cdk5r1, Ddost, Cimap3, Arhgef1,
Nlrc4, Dlc1, Rasal3, Depdc5, Atp6ap1, Plek, Rbck1, Agfg2, Mstn, Pak2, Egfr, Egf, Rictor, Bcas3, Lgals9, Atp6v1e1, Tbc1d10b, Arhgap44, Clps, Pin1, Dock2, Tbc1d9b, Nsmaf, Aph1c, Gnb5,
Aph1b, Tank, Chn2, Prkra, Casp8, Acap1, Rasa2, Arhgef10l, Lgmn, Arhgap29, Rgs12, Cd24a, Pycard, Nkx3-1, Sdhaf4, Ambra1, Ajuba, Parp8, Rgs10, Arhgap33, Nprl2, Taok1, Tbc1d15, Timm50, Mtmr9,
Fbxw7, Arhgap45, Hbegf, Elp2, Samd15, Ltk, Ppp1r15a, Pold2, Atp6v1d, Tiam2, Gmip, App, Suz12, Trem2, Arhgap39, Tnks1bp1, Hspd1, Pcolce, Cox17, Arhgap18, Rgcc, Spdya, Arhgap35, Stxbp5, Serinc2,
Nek9, Arhgap25, Acsl1, Erbb3, Arf4, Prss22, Prkcd, Rp2, Map2k2, Ric8a, Sgsm3, Stradb, Msh2, Utp14a, Bcl10, Agfg1, Prr5, Igtp, Pten, Cks1b, Fyn, Cav1, Arhgap40, Sec23a, Ppp4r3b,
Strit1, Fzr1, Ube2n, Ccl5, Rgs11, Eef1a1, Gtf2f1, Htr2b, Serinc1, Ncf4, Ppp4r3c1, Agap1, Ncf1, Aph1a, Ralgapa1, Ect2, Azin1, Apobec1, Tbc1d7, Elmod2, Spry2, Myo9a, Arfgap3, Tbc1d2b, Arhgap8,
Dock3, Dock5, Coq9, Mtcp1, Rad50, Tbc1d8b, Tiprl, Arhgap17, Rabgap1, Rapgef2, Mid1ip1, Arap1, Arhgef16, Gngt1, Dmwd, Rabep2, Ghr, Insr, Cd40lg, Brpf1, Stxbp5l, Dpm2, Arhgap21, Ltc4s, Ptpa,
Arfgap2, Myo9b, Rgs1, Ltf, Wdr48, Arhgap23, Rasal1, Acap3, Psap, Rgs16, Polr2a, Lrcol1, Bcr, Raf1, Tcl1b2, Sirt1, Igf2, Apoa1, Tcl1b3, Ranbp2, Dbf4, Arhgap1, Ctsh, Ncs1, Nf1,
Fxn, Syngap1, Dusp19, Agap3, Rgs20, Hras, Kat2b, Dnttip1, Tbc1d1, Bmp4, Adgrb3, Calm2, Itsn1, Parp1, Rasa1, Plekhg6, Mob2, Igfbp3, Xrcc4, Clpsl2, Noxa1, Rheb, Sh3bp1, Psme4, Deptor,
Sh3pxd2b, Dgkq, Map2k1, Stk11, Prex2, Asap2, Srgap3, Chn1, Htr2a, Entrep1, Rap1gap, Elmod1, Ralbp1, Arhgap19, Skp1, Arhgap4, Ralgapa2, Sipa1l3, Siglech, Ccnq, Timeless, Wrnip1, Psenen, Ddx3x, Il6st,
Slc39a10, Rplp1rt, Gnb1, Mnat1, Nlrp1b, Llgl1, Hmgb1, Ncor2, Timp2, Sec14l2, Pdzd11, Hsp90ab1, Aim2, Llgl2, Rabgap1l, Cdc20, Tifab, Alkal2, Ccny, Fbln1, Cavin4, Ppp2r5a, Fermt2, Ercc5, Arhgap10,
Bad, Ralgapb, Btk, Arhgap42, Furin, Gna12, Arhgap24, Srgap1, Fnip1, Sec23b, Ccnd2, Trmt112, Arhgap6, Gdi2, Vsir, Rgs3, Racgap1, Ccnb1, Fam20a, Trib3, Cks2, Wdr4, Tbc1d9, Adrm1b, Iqgap2,
Apoa2, Polg2, Rplp1, Vcp, Atg13, Rgs7, Tbc1d25, Ccl8, Rgs5, Jun, Src, Usp6nl, Cwf19l1, Abi1, Slc27a1, Psmc3ip, Sipa1l2, Strada, Agap2, Gcn1, Calm3, Mtss2, Git1, Nanos1, Alox5ap,
Ccnd1, Tpx2, Tagap, Apaf1, Guca2b, Arhgap15, Smap2, Arhgap32, Dcp1b, Tex24, Ppp2r5b, Afap1l2, Utp14b, Naa25, Vac14, Wdr41, Tbc1d14, Exph5, Rock2, Ppp2r5c, Fntb, Cflar, Map3k12, Rptor, Cdc20b,
Ccnk, B3gat3, Asap3, Git2, Alk, Arhgap11a, Snca, Atp6v0c, Mapre3, Grem1, Stard8, Nrdc, Mt3, Stx4a, Tbc1d12, Areg, Tbc1d20, Etaa1, Wnt11, Malt1, Plcb1, Men1, Ereg, Arap3, Mgst2
